Organism: Homo sapiens
Source: miEAA, GO Annotations indirect mature

microRNAs (161):
hsa-miR-6769b-5p, hsa-miR-211-5p, hsa-miR-181a-5p, hsa-miR-205-3p, hsa-miR-5695, hsa-miR-10b-5p, hsa-miR-20a-5p, hsa-miR-93-5p, hsa-miR-145-5p, hsa-miR-3646, hsa-miR-603, hsa-miR-410-3p, hsa-miR-140-5p, hsa-miR-718, hsa-miR-141-5p, hsa-miR-139-5p, hsa-miR-4735-5p, hsa-miR-23b-3p, hsa-miR-363-5p, hsa-miR-1-3p, hsa-miR-4793-5p, hsa-miR-1293, hsa-miR-4263, hsa-miR-374b-3p, hsa-miR-504-5p,
hsa-miR-329-3p, hsa-miR-5688, hsa-miR-30a-5p, hsa-miR-24-3p, hsa-miR-568, hsa-miR-424-5p, hsa-miR-6745, hsa-miR-6748-5p, hsa-miR-34a-5p, hsa-miR-520h, hsa-miR-5682, hsa-miR-576-5p, hsa-miR-378a-3p, hsa-miR-101-5p, hsa-miR-125a-5p, hsa-miR-1-5p, hsa-miR-495-3p, hsa-miR-206, hsa-miR-302d-3p, hsa-miR-3924, hsa-miR-30e-5p, hsa-miR-660-3p, hsa-miR-451b, hsa-miR-942-3p, hsa-miR-1252-3p,
hsa-miR-6793-5p, hsa-miR-1277-3p, hsa-miR-598-5p, hsa-miR-101-3p, hsa-miR-199a-3p, hsa-miR-126-5p, hsa-miR-423-3p, hsa-miR-3941, hsa-miR-106b-5p, hsa-miR-6838-5p, hsa-miR-369-3p, hsa-miR-374b-5p, hsa-miR-1277-5p, hsa-miR-297, hsa-miR-150-5p, hsa-miR-361-5p, hsa-miR-30a-3p, hsa-miR-3126-5p, hsa-miR-296-5p, hsa-miR-200c-3p, hsa-miR-935, hsa-miR-6761-3p, hsa-miR-34c-5p, hsa-miR-30c-5p, hsa-miR-519e-5p,
hsa-miR-29b-3p, hsa-miR-9-5p, hsa-miR-6871-3p, hsa-miR-16-1-3p, hsa-miR-106a-5p, hsa-miR-107, hsa-miR-7-1-3p, hsa-miR-5196-3p, hsa-miR-503-5p, hsa-miR-520g-3p, hsa-miR-330-3p, hsa-miR-205-5p, hsa-miR-6756-5p, hsa-miR-299-3p, hsa-miR-4789-5p, hsa-miR-144-3p, hsa-miR-4524a-5p, hsa-miR-15a-5p, hsa-miR-6759-5p, hsa-miR-8485, hsa-miR-147a, hsa-miR-4483, hsa-miR-670-5p, hsa-miR-497-5p, hsa-miR-95-5p,
hsa-miR-3163, hsa-miR-335-3p, hsa-miR-126-3p, hsa-miR-29c-3p, hsa-miR-203a-3p, hsa-miR-320a-3p, hsa-miR-646, hsa-miR-5006-3p, hsa-miR-204-5p, hsa-miR-3662, hsa-miR-5193, hsa-miR-20b-5p, hsa-miR-133a-3p, hsa-miR-4755-5p, hsa-miR-519d-5p, hsa-miR-186-5p, hsa-miR-30b-5p, hsa-miR-373-3p, hsa-miR-134-5p, hsa-miR-335-5p, hsa-miR-627-3p, hsa-miR-567, hsa-miR-146a-5p, hsa-miR-449a, hsa-miR-6766-5p,
hsa-miR-326, hsa-miR-4497, hsa-miR-129-5p, hsa-miR-21-5p, hsa-miR-5692c, hsa-miR-185-5p, hsa-miR-6769a-5p, hsa-miR-6875-5p, hsa-miR-200b-3p, hsa-miR-125a-3p, hsa-miR-27b-3p, hsa-miR-6870-3p, hsa-miR-4524b-5p, hsa-miR-5692b, hsa-miR-5088-3p, hsa-miR-7-2-3p, hsa-miR-374a-5p, hsa-miR-362-3p, hsa-miR-383-5p, hsa-miR-29a-3p, hsa-miR-199a-5p, hsa-miR-623, hsa-miR-372-3p, hsa-miR-363-3p, hsa-miR-5692a,
hsa-miR-34b-3p, hsa-miR-17-5p, hsa-miR-429, hsa-miR-4719, hsa-miR-6873-5p, hsa-miR-5694, hsa-miR-16-5p, hsa-miR-15b-5p, hsa-miR-30d-5p, hsa-miR-195-5p, hsa-miR-515-5p

microRNA set: coronary vein morphogenesis (GO:0003169)
